Organism: Saccharomyces cerevisiae S288C
Source: Gene Ontology annotations
Aspect: molecular function
Evidence codes: IBA biological aspect of ancestor; IDA direct assay; IEA electronic annotation; RCA reviewed computational analysis

Genes annotated directly (1):
- PRO2: enables, IDA PMID:12513997; IEA; IBA; RCA (part of L-proline biosynthetic process; occurs in cytosol; has input hydron; has input NADPH(4-); has input L-gamma-glutamyl phosphate(2-))

GO term: glutamate-5-semialdehyde dehydrogenase (NADP+) activity
Catalysis of the reaction: L-glutamate 5-semialdehyde + NADP+ + phosphate = L-glutamyl 5-phosphate + H+ + NADPH.
Identifier: GO:0004350
Synonyms: glutamate-phosphate reductase activity; glutamylphosphate reductase activity
Parent terms: is a oxidoreductase activity, acting on the aldehyde or oxo group of donors, NAD or NADP as acceptor
